Organism: Arabidopsis thaliana
Source: Gene Ontology annotations
Aspect: molecular function
Evidence codes: IBA biological aspect of ancestor

Genes annotated directly (2):
- AT4G15940: enables, IBA
- AT3G16700: enables, IBA

GO term: acetylpyruvate hydrolase activity
Catalysis of the reaction: acetylpyruvate + H2O = acetate + H+ + pyruvate.
Identifier: GO:0018773
Parent terms: is a hydrolase activity, acting on carbon-carbon bonds, in ketonic substances
